locus coeruleus
Mus musculus, Enrichr library Allen Brain Atlas

Set type: genes expressed above or below the brain average in a brain structure
Resource: http://www.brain-map.org/

Up-regulated or higher (301):
Tgfbr2, Kdm5d, Dgcr2, Atp6v1g1, Yipf2, Sod1, Ostc, Mettl16, Gsdme, Rimklb, Cep170, Idh1, Lrrc46, Spaca3, Cda, Trappc4, Bcap31, Kcnj1, Maoa, Fstl5, Crat, Aida, Armcx6, Ehd4, Cpt1a,
Fabp5, S100a8, Ttc23l, Mrpl41, Pgd, Dennd1b, Nme2, Map3k2, Specc1l, Dmxl1, Pgpep1l, Amn1, Slc35e3, Adamts2, Dnaaf10, Cep164, Rragc, Mettl27, Vegfd, Ttc9c, Egflam, Rlim, Tmeff1, Impg1, Pgm1,
Slc7a1, Pcgf5, Prdx1, Scrib, Galm, Vamp4, Smad9, Sncg, Onecut1, Gadd45gip1, Tspan6, Mrpl33, Akr1b1, Pafah1b3, Mavs, Agap1, Usp9x, H13, S100a10, Ebpl, Alg2, Ngfr, Gal, Cd151, Adamtsl2,
Cct4, Scgb3a1, Rpl37a, Rgs17, Tnks, Psme2, Cldn23, Rraga, Sytl1, E4f1, Lgr4, Cept1, Pdcl3, Cds2, Flt3l, Eef1e1, Mrgpre, Galnt12, Avl9, Mcam, Wnt2, B3gat3, Ube2v2, Usp5, Mvd,
Jag2, S100a13, Osgin2, Prkar2a, Mto1, Eya2, P2ry13, Ddc, Vat1, Acsl1, Gtse1, Copg2, Ptgr2, Ptov1, Acly, Clec12b, Trmt112, Taf4, Cast, Mrpl10, Kdelr2, Batf, Bcam, Papss1, Nt5c1a,
Lancl3, Ugt1a6a, Bean1, Armc6, Coro2a, Klhl38, Gsto1, Trim36, Dock11, Tysnd1, Coasy, Fancm, Nup205, Pm20d1, KIAA1024L, Alg10, Sec23a, Mospd2, Whamm, Sc5d, Sfxn4, Ppef1, Sfxn1, Taf5, C16ORF58,
Stbd1, Slc31a1, Dbh, Itga8, Fgfr1, Rab33b, Tspan12, Scrt2, Cacybp, Slc22a5, Tmem117, Acadl, Igsf5, Hcrtr1, Eya3, Ech1, Rbms3, Panx1, Kcna7, Eea1, Cdh22, Nhlh2, Ovch2, Plekhh2, Dad1,
Isyna1, Degs1, Cdv3, Mrpl9, Slc6a2, Lrrc58, Usp34, Tmx3, Glra2, Rpa2, Pfdn4, Snx30, Slc1a4, Prkn, Wdr11, Plcd1, Stx17, Slc10a4, Fignl1, T, Tonsl, Susd3, Nanos3, Tyr, Apba1,
Sostdc1, Unc5cl, Asl, Nae1, Pcbd1, Lrsam1, Rcan3, Amigo3, Idi1, Ptk6, Gpx3, Lsm5, Fen1, Rac3, Plekhn1, Sec24b, Nit2, Pgrmc2, Fyttd1, Tbc1d9b, Slc18a2, Ubfd1, Lims1, Npas1, Hcfc1r1,
Nynrin, Slc18a3, Snx6, Cbfb, Ppp2r2d, Peg10, C21ORF2, Itfg2, Eif3f, Naglu, Itpkc, Cpne3, Asb4, As3mt, Mkrn3, Mnx1, Plpp4, Calcb, Tff3, Tns1, Emx2, Ovgp1, Nsdhl, Plin2, Calcr,
Ubxn4, Rps18, Cgref1, Psmb1, Gpc5, KIAA0430, Kif3a, Rida, Chrnb3, Tmed3, Atp11a, Scml4, Dguok, Heatr5a, Marchf8, Pigp, S100a9, Tecta, Ppil3, Apc2, Fdft1, Trim7, Foxj3, Cldn16, Hsdl1,
Mif, Larp4, Irx4, Zfp512, Dcun1d5, Hectd3, Usp14, Cfl2, C5ORF15, Zfp423, Casp9, Pcdhgc4, Nenf, Phox2a, Lrrtm2, Pdcd6ip, Ccdc51, Sat2, Atic, Chrna1, Ncam1, Cacna1b, Sall1, Septin2, Slc23a3,
Ghrl

Down-regulated or lower (300):
Aadat Acot8 Ada Adam20 Adamts13 Adm Adpgk Alpi Alppl2 Alx1 Amn Angpt2 Ap4m1 Aqp7 Arg1 Arx Atf7ip2 Atp8b3 Aup1 Barhl1 Bcl7c Bnip2 Boll C10ORF82 C11ORF85
C11ORF94 C19ORF25 C19ORF67 C1ORF100 C1ORF54 Casp8ap2 Ccn4 Ccnb1 Cd320 Cd5 Cd96 Cdc25c Cdca7 Cfb Chst9 Ciao3 Cinp Clca1 Cldn19 Cldn6 Clic5 Cnga1 Col22a1 Cpa1 Crabp1
Crabp2 Crip1 Cripto Cryz Cwc15 Cwf19l1 Cxcl10 Cxcl13 Cyb5r2 Cybb Dctpp1 Dcxr DEFB116 Dennd10 Depdc1b Dera Derl2 Dhrs7c Dlgap1 Dmbt1 Crp Dnase2a Dpt Duoxa1 Ebp Eddm3b
Eepd1 Efcab6 Egfl6 Eif4ebp2 Elp4 Emcn Enpp3 Eps8l2 Epsti1 Fancd2 Fasl Fbp2 Fbxo6 Fcgr2b Fgf5 Fhit Fkbp10 Fmo1 Foxh1 Frzb Gbp7 Gdf2 Gin1 Gngt1 Gnmt
Gpat2 Gpr15 Gprasp3 Gpx8 Grap2 Gsdma Gtf2e2 H2ac15 Habp2 Hacd4 Hgfac Hivep2 Hk3 Hoxc12 Hs1bp3 Hsd3b7 Icam2 Ifit1bl2 Ikzf4 Il18 Il2rb Il34 Inmt Isx Izumo1r
Kcnh6 Kif2c Klhl31 Kremen2 Krt1 Krt15 Krt7 L3mbtl3 Lair1 Lcn6 Lcn8 Lect2 LOC101929327 Lpar5 Lrr1 Lrrc40 Ltf Ly6g5c Lyg1 Mab21l3 Maml3 Marchf1 Matn4 Mbl2 Mcm3
Med6 Med7 Mei1 Mettl22 Mfap2 Mgst1 Mid1ip1 Mki67 Mkrn1 Mmp21 Mgat1 Mpg Mpzl2 Pip Mtbp Mybpc2 Myom3 Nadsyn1 Napepld Nemp1 Nfu1 Ninj2 Nop16 Nxph2 Olah
Or10p1 OR11L1 OR2T8 Or4e2 Or51b6 Or51d1 Or5i1 OR7C1 Or8d4 Otoa Otud6a Oxgr1 Pah Parp9 Pdc Peli1 Peli3 Pigh Pigw Pkn2 Plek2 Plekhg6 Plpp2 Plscr1 Plxnc1
Polr3f Pou4f3 Ppef2 Prelid2 Prss23 Ptpn7 Rab27a Rad51ap1 Rad9b Rangrf Rbm39 Rbm4b Rcn3 Reg3g Retn Rmnd5b Rnf185 Rnf2 Rspo3 Rspo4 Scgb3a2 Scn3a Sdhaf4 Sec63 Sectm1b
Serpinb11 Serpinc1 Sgce Sh3yl1 Slc10a1 Slc12a4 Slc14a2 Gda Slc25a34 Slc33a2 Slc44a3 Slc47a1 Slc66a1 Slc6a19 Smpdl3b Smtn Smyd1 Sqor Stxbp2 Surf6 Svbp Syngr4 Sypl2 Taar6 Tap2
TAS2R13 Tas2r146-ps1 TAS2R40 TAS2R41 Tent5d Terb1 Tex28 Ticam1 Tktl2 Tlr6 Tmem144 Tmem181a Tmem185b Tmem245 Tmem79 Tmprss11e Tmprss11f Tnfaip8l1 Trib3 Trp53rkb Trpm6 Tsga13 Ttc8 Ube2g2 UGT1A3
UGT2B10 UGT2B7 Uhrf1 Unc93a Ung Vps16 Wbp2nl Wipf1 Xrcc2 Xrcc4 Ydjc Yipf7 Zbtb33 Zbtb8b Zcchc9 Zdhhc12 Zdhhc6 Zfp346 Zmat5 ZNF267 ZNF613 ZNF616 Znrf4 Zscan20
